Disease: acute cystitis
Species: Rattus norvegicus
Database: Alliance of Genome Resources disease annotations
Description: A cystitis characterized by a sudden onset or severe symptoms.
Identifier: DOID:13148
Parent terms: is a cystitis
Evidence codes: IEA electronic annotation

Associated genes (1):
- Lcn2 (lipocalin 2): marker via orthology, IEA based on LCN2 (Hsa)
